Organism: Mus musculus
Source: miEAA, GO Annotations indirect mature

microRNAs (27):
- mmu-miR-1187
- mmu-miR-1198-5p
- mmu-miR-184-3p
- mmu-miR-1943-5p
- mmu-miR-1b-5p
- mmu-miR-297b-3p
- mmu-miR-466a-3p
- mmu-miR-466a-5p
- mmu-miR-466b-3p
- mmu-miR-466c-3p
- mmu-miR-466d-3p
- mmu-miR-466d-5p
- mmu-miR-466e-3p
- mmu-miR-466e-5p
- mmu-miR-466i-5p
- mmu-miR-466k
- mmu-miR-466l-5p
- mmu-miR-466m-3p
- mmu-miR-466n-5p
- mmu-miR-466o-3p
- mmu-miR-466p-3p
- mmu-miR-466p-5p
- mmu-miR-467g
- mmu-miR-511-3p
- mmu-miR-5125
- mmu-miR-7b-5p
- mmu-miR-883a-5p

microRNA set: positive regulation of aggrephagy (GO:1905337)
